Gene set: positive regulation of translation (GO:0045727)
Species: Caenorhabditis elegans
Database: WormEnrichr library GO Biological Process AutoRIF
Set type: genes linked to the term through PubMed papers that mention both

Genes (39):
alg-1, alh-12, bre-5, ced-3, ced-4, ced-9, daf-12, daf-15, daf-16, dhs-16, dim-1, egl-1, fem-3, gld-1, gld-2, gld-3, gpd-3, hsf-1, lev-11, lgg-1, lig-4, lin-12, mcm-7, mex-3, mex-5,
mex-6, mrp-1, pcn-1, pha-4, pie-1, pmk-1, pos-1, puf-3, puf-5, skn-1, spn-4, ubc-18, wwp-1, zif-1
